# PRDM1 (PR/SET domain 1)

Organism: Homo sapiens
Source: ChEA3 tissue library, lung
Content: genes co-expressed with the factor in samples of this tissue

Co-expressed genes (300):
PIK3IP1, PTGER4, IKZF1, RORA, ZNF831, RASGRP1, ZFP36L2, TSC22D3, CD5, HERPUD2, ITK, CYTIP, CDC42SE2, TOMM20P2, FYN, CCSER2, LRRC8C, BTG1, TNFSF8, RHOH, CXCR4, GPR171, CBLB, SYTL3, PARP8,
P2RY10, PPP1R16B, RGS1, PRKCH, CD96, CTLA4, DUSP2, SH2D2A, DEF6, PTPRC, ZC3HAV1, SKAP1, TNFRSF1B, NFATC2, PTPN22, SLA, INPP5D, ARID5A, ACAP1, ELF1, SMAP2, PRKCQ, TRAT1, IPCEF1, DENND1C,
CD28, SP140, GNG2, CD6, SELPLG, ITGA4, PPP3CC, SARAF, PIK3R1, CDC14A, TBX21, SNAI3, RUNX3, RP11-75L1.2, MAP4K1, KLHL28, LEPROTL1, SOCS1, MGAT4A, CD3E, STAT4, RASAL3, CRTAM, CD69, CCNH,
PDCD1, LCK, PLCL2, EVI2A, CYFIP2, IL7R, PPP2R5C, IL10RA, ARAP2, CAMK4, SCML4, PYHIN1, CNOT6L, CEP85L, LY9, ICOS, IL21R, GFI1, KMT2E, BCL11B, ITM2A, LCP1, RNF166, PBX4, ITPRIPL1,
STK4, ZAP70, RASSF5, ARHGEF3, APBB1IP, FOXO1, ARHGAP25, PSTPIP1, EOMES, KCNA3, BATF, SH2D1A, CXCR6, CORO7, LIME1, LAG3, JAKMIP1, CASP8, THEMIS, STK17A, GABPB1, IL12RB2, NCR3, ARL4C, CLEC2D,
CD48, PNRC1, ADGRE5, ARHGAP9, RASSF1, MYO1G, TAP1, LAX1, EMB, TAGAP, ISG20, CCL4, RCSD1, PIM1, HECA, NELL2, TRGC2, TERF2IP, CYLD, CD53, PDE4B, CD2, APOBEC3H, AOAH, IRF4,
PTPN7, SAMD3, TRBC2, ITPKB, FCMR, ZNF800, STAT5A, RASA2, ADGRG5, ARHGAP15, KLRK1, MATK, PRF1, KLRC4, DUSP10, DOCK10, PTGER2, FAS, TRBC1, SLAMF1, HCLS1, RAC2, FNBP1, BMAL1, NSMCE3,
JAK3, NLRP6, STK17B, FKBP11, PEBP1P3, ITGAL, STK10, RP11-23J18.1, IL2RG, ORAI1, FGD3, LPAR2, PIK3R5, RCAN3, LEF1, ICAM3, KIF21B, MCOLN2, PTPN4, BTN3A1, P2RY8, SNX20, MSL2, GPR174, RESF1,
CD247, IKZF3, GZMH, NLRC3, ARHGAP45, CRLF3, TRAF3IP3, RSBN1, TRGV10, ANKRD44, TBC1D10C, TMC8, GZMM, KLRC4-KLRK1, AC013264.1, PVRIG, GZMB, TANK, EVI2B, GIMAP7, FAM53B, ZNF394, HLA-C, IL27RA, TENT5C,
AKNA, IQGAP2, PDE3B, ITGB2, RGS14, ARHGDIB, TXNIP, KRTAP16-1, BCL2L11, ITGB7, CYTH1, NIBAN1, WIPF1, TRAC, RAB8B, TRAV3, TNFAIP3, SEPTIN1, GIMAP4, SAMSN1, CD8A, CTSW, RP11-1094M14.8, ARHGAP30, ZFYVE28,
CTC-432M15.3, SASH3, ATF7IP, S1PR4, PTGDR, CORO1A, IL2RB, LSP1, AL513412.1, TRAV26-1, MPZL3, HLA-B, GBP5, RP11-705C15.2, TRBV20-1, NLRC5, TRGC1, AL078584.1, UBASH3A, CD37, DOCK2, CST7, CD8B, GNA13, ADORA2A,
DNAJB1, GAB3, PITPNC1, GVINP1, TRAV8-4, RNF125, GBP2, TIGIT, PREX1, GPRIN3, SIAH2, RP11-61L23.2, ZDHHC20P1, TRAV2, WNT1, DENND2D, FKBP5, IFITM1, ARF6, SIDT1, NKG7, OXNAD1, LIMD2, SIT1, CIDEB
